Factor: ERCC6 (ERCC excision repair 6, chromatin remodeling factor)
Organism: Homo sapiens
Source: GTRD 20.06 (part 2 of 4)
Method: at least one ChIP-seq meta-cluster of the factor in the promoter, -1000 to +100 bp from the transcription start site

Bound genes, continued:
ENSG00000137843, ENSG00000139323, ENSG00000139656, ENSG00000140650, ENSG00000141858, ENSG00000148362, ENSG00000151067, ENSG00000151327, ENSG00000156273, ENSG00000158169, ENSG00000158747, ENSG00000159216, ENSG00000159239, ENSG00000163156, ENSG00000163602, ENSG00000164053, ENSG00000166272, ENSG00000168630, ENSG00000168852, ENSG00000170919, ENSG00000171570, ENSG00000175170, ENSG00000176124, ENSG00000176243, ENSG00000177173,
ENSG00000177337, ENSG00000178882, ENSG00000179277, ENSG00000180385, ENSG00000180581, ENSG00000181222, ENSG00000182621, ENSG00000183308, ENSG00000183586, ENSG00000186184, ENSG00000186301, ENSG00000186448, ENSG00000186854, ENSG00000188185, ENSG00000188280, ENSG00000188365, ENSG00000196085, ENSG00000196295, ENSG00000196605, ENSG00000196741, ENSG00000196951, ENSG00000197182, ENSG00000197536, ENSG00000197943, ENSG00000198948,
ENSG00000200084, ENSG00000203321, ENSG00000203546, ENSG00000203761, ENSG00000203804, ENSG00000204429, ENSG00000204434, ENSG00000204637, ENSG00000204670, ENSG00000204709, ENSG00000206120, ENSG00000206145, ENSG00000206417, ENSG00000213160, ENSG00000213264, ENSG00000213409, ENSG00000213449, ENSG00000213453, ENSG00000213888, ENSG00000214132, ENSG00000214189, ENSG00000214289, ENSG00000214439, ENSG00000214546, ENSG00000214820,
ENSG00000214900, ENSG00000215154, ENSG00000215296, ENSG00000215440, ENSG00000215464, ENSG00000216523, ENSG00000216721, ENSG00000216813, ENSG00000217686, ENSG00000217801, ENSG00000219491, ENSG00000219604, ENSG00000219790, ENSG00000221031, ENSG00000221042, ENSG00000222439, ENSG00000222460, ENSG00000222895, ENSG00000223458, ENSG00000223475, ENSG00000223478, ENSG00000223485, ENSG00000223586, ENSG00000223615, ENSG00000223653,
ENSG00000223725, ENSG00000223741, ENSG00000223745, ENSG00000223768, ENSG00000223782, ENSG00000223799, ENSG00000223935, ENSG00000224032, ENSG00000224043, ENSG00000224066, ENSG00000224086, ENSG00000224097, ENSG00000224157, ENSG00000224337, ENSG00000224418, ENSG00000224505, ENSG00000224680, ENSG00000224728, ENSG00000224851, ENSG00000224885, ENSG00000225138, ENSG00000225173, ENSG00000225264, ENSG00000225292, ENSG00000225401,
ENSG00000225513, ENSG00000225530, ENSG00000225675, ENSG00000225678, ENSG00000225727, ENSG00000225746, ENSG00000225760, ENSG00000225797, ENSG00000225864, ENSG00000225914, ENSG00000225947, ENSG00000225975, ENSG00000226054, ENSG00000226188, ENSG00000226200, ENSG00000226239, ENSG00000226352, ENSG00000226386, ENSG00000226410, ENSG00000226419, ENSG00000226443, ENSG00000226472, ENSG00000226604, ENSG00000226803, ENSG00000226856,
ENSG00000226864, ENSG00000226968, ENSG00000226977, ENSG00000227014, ENSG00000227028, ENSG00000227036, ENSG00000227195, ENSG00000227203, ENSG00000227304, ENSG00000227438, ENSG00000227492, ENSG00000227543, ENSG00000227766, ENSG00000227776, ENSG00000227790, ENSG00000227834, ENSG00000227852, ENSG00000227946, ENSG00000228002, ENSG00000228043, ENSG00000228144, ENSG00000228201, ENSG00000228242, ENSG00000228252, ENSG00000228261,
ENSG00000228265, ENSG00000228274, ENSG00000228288, ENSG00000228327, ENSG00000228393, ENSG00000228404, ENSG00000228432, ENSG00000228624, ENSG00000228638, ENSG00000228703, ENSG00000228721, ENSG00000228801, ENSG00000228948, ENSG00000229281, ENSG00000229357, ENSG00000229388, ENSG00000229498, ENSG00000229539, ENSG00000229582, ENSG00000229647, ENSG00000229694, ENSG00000229766, ENSG00000229836, ENSG00000229900, ENSG00000229989,
ENSG00000230084, ENSG00000230104, ENSG00000230165, ENSG00000230185, ENSG00000230256, ENSG00000230271, ENSG00000230337, ENSG00000230500, ENSG00000230530, ENSG00000230555, ENSG00000230630, ENSG00000230641, ENSG00000230866, ENSG00000230910, ENSG00000230955, ENSG00000230964, ENSG00000231100, ENSG00000231102, ENSG00000231113, ENSG00000231154, ENSG00000231184, ENSG00000231265, ENSG00000231280, ENSG00000231294, ENSG00000231441,
ENSG00000231612, ENSG00000231711, ENSG00000231770, ENSG00000231856, ENSG00000231881, ENSG00000231933, ENSG00000231991, ENSG00000232022, ENSG00000232044, ENSG00000232065, ENSG00000232098, ENSG00000232298, ENSG00000232480, ENSG00000232493, ENSG00000232497, ENSG00000232504, ENSG00000232515, ENSG00000232595, ENSG00000232600, ENSG00000232658, ENSG00000232788, ENSG00000232805, ENSG00000232897, ENSG00000232983, ENSG00000233058,
ENSG00000233203, ENSG00000233246, ENSG00000233278, ENSG00000233487, ENSG00000233509, ENSG00000233825, ENSG00000233829, ENSG00000233858, ENSG00000233860, ENSG00000233870, ENSG00000233871, ENSG00000233937, ENSG00000234020, ENSG00000234120, ENSG00000234193, ENSG00000234233, ENSG00000234262, ENSG00000234279, ENSG00000234350, ENSG00000234379, ENSG00000234494, ENSG00000234695, ENSG00000234784, ENSG00000234911, ENSG00000234967,
ENSG00000235013, ENSG00000235032, ENSG00000235036, ENSG00000235072, ENSG00000235214, ENSG00000235319, ENSG00000235354, ENSG00000235415, ENSG00000235420, ENSG00000235432, ENSG00000235501, ENSG00000235522, ENSG00000235549, ENSG00000235609, ENSG00000235665, ENSG00000235790, ENSG00000235910, ENSG00000235911, ENSG00000235945, ENSG00000236021, ENSG00000236044, ENSG00000236056, ENSG00000236107, ENSG00000236121, ENSG00000236123,
ENSG00000236172, ENSG00000236200, ENSG00000236347, ENSG00000236352, ENSG00000236430, ENSG00000236514, ENSG00000236519, ENSG00000236617, ENSG00000236751, ENSG00000236777, ENSG00000236869, ENSG00000236998, ENSG00000237008, ENSG00000237073, ENSG00000237074, ENSG00000237092, ENSG00000237166, ENSG00000237352, ENSG00000237382, ENSG00000237423, ENSG00000237557, ENSG00000237674, ENSG00000237704, ENSG00000237705, ENSG00000237753,
ENSG00000237848, ENSG00000237854, ENSG00000237864, ENSG00000237874, ENSG00000237945, ENSG00000238008, ENSG00000238045, ENSG00000238221, ENSG00000238231, ENSG00000238257, ENSG00000238266, ENSG00000238279, ENSG00000239112, ENSG00000239332, ENSG00000239443, ENSG00000239523, ENSG00000239569, ENSG00000239899, ENSG00000239944, ENSG00000239969, ENSG00000240033, ENSG00000240040, ENSG00000240063, ENSG00000240271, ENSG00000240328,
ENSG00000240790, ENSG00000240875, ENSG00000241318, ENSG00000242242, ENSG00000242308, ENSG00000242337, ENSG00000242488, ENSG00000242759, ENSG00000243024, ENSG00000243038, ENSG00000243193, ENSG00000243243, ENSG00000243251, ENSG00000243280, ENSG00000243501, ENSG00000243507, ENSG00000243518, ENSG00000243766, ENSG00000244286, ENSG00000244321, ENSG00000244513, ENSG00000244573, ENSG00000244627, ENSG00000244653, ENSG00000245322,
ENSG00000245468, ENSG00000245552, ENSG00000245694, ENSG00000245750, ENSG00000245768, ENSG00000245910, ENSG00000245958, ENSG00000246560, ENSG00000247199, ENSG00000247317, ENSG00000247324, ENSG00000247699, ENSG00000247735, ENSG00000248092, ENSG00000248145, ENSG00000248238, ENSG00000248275, ENSG00000248288, ENSG00000248375, ENSG00000248613, ENSG00000248641, ENSG00000248846, ENSG00000249028, ENSG00000249085, ENSG00000249216,
ENSG00000249240, ENSG00000249249, ENSG00000249367, ENSG00000249494, ENSG00000249572, ENSG00000249649, ENSG00000249650, ENSG00000249738, ENSG00000249898, ENSG00000249986, ENSG00000250222, ENSG00000250238, ENSG00000250339, ENSG00000250343, ENSG00000250357, ENSG00000250362, ENSG00000250546, ENSG00000250568, ENSG00000250622, ENSG00000250629, ENSG00000250634, ENSG00000250666, ENSG00000250762, ENSG00000250770, ENSG00000250910,
ENSG00000250914, ENSG00000251003, ENSG00000251015, ENSG00000251151, ENSG00000251204, ENSG00000251249, ENSG00000251261, ENSG00000251535, ENSG00000251537, ENSG00000251549, ENSG00000251604, ENSG00000251635, ENSG00000251638, ENSG00000251730, ENSG00000251974, ENSG00000252211, ENSG00000253111, ENSG00000253262, ENSG00000253320, ENSG00000253330, ENSG00000253377, ENSG00000253390, ENSG00000253477, ENSG00000253496, ENSG00000253549,
ENSG00000253552, ENSG00000253553, ENSG00000253582, ENSG00000253603, ENSG00000253618, ENSG00000253688, ENSG00000253695, ENSG00000253720, ENSG00000253799, ENSG00000253917, ENSG00000253920, ENSG00000254064, ENSG00000254119, ENSG00000254333, ENSG00000254348, ENSG00000254483, ENSG00000254552, ENSG00000254554, ENSG00000254607, ENSG00000254635, ENSG00000254678, ENSG00000254692, ENSG00000254708, ENSG00000254732, ENSG00000254762,
ENSG00000254842, ENSG00000254979, ENSG00000255050, ENSG00000255104, ENSG00000255110, ENSG00000255139, ENSG00000255145, ENSG00000255155, ENSG00000255161, ENSG00000255198, ENSG00000255267, ENSG00000255292, ENSG00000255432, ENSG00000255439, ENSG00000255443, ENSG00000255508, ENSG00000255513, ENSG00000255517, ENSG00000255533, ENSG00000255669, ENSG00000255730, ENSG00000255823, ENSG00000255835, ENSG00000255864, ENSG00000255909,
ENSG00000255958, ENSG00000255966, ENSG00000256028, ENSG00000256030, ENSG00000256083, ENSG00000256157, ENSG00000256221, ENSG00000256292, ENSG00000256379, ENSG00000256500, ENSG00000256540, ENSG00000256591, ENSG00000256594, ENSG00000256615, ENSG00000256632, ENSG00000256640, ENSG00000256721, ENSG00000256742, ENSG00000256966, ENSG00000256986, ENSG00000257037, ENSG00000257052, ENSG00000257062, ENSG00000257070, ENSG00000257135,
ENSG00000257231, ENSG00000257252, ENSG00000257303, ENSG00000257390, ENSG00000257433, ENSG00000257489, ENSG00000257718, ENSG00000257800, ENSG00000257830, ENSG00000257921, ENSG00000258017, ENSG00000258048, ENSG00000258175, ENSG00000258311, ENSG00000258325, ENSG00000258359, ENSG00000258384, ENSG00000258503, ENSG00000258513, ENSG00000258569, ENSG00000258633, ENSG00000258677, ENSG00000258691, ENSG00000258728, ENSG00000258777,
ENSG00000258788, ENSG00000258793, ENSG00000258881, ENSG00000258924, ENSG00000258952, ENSG00000258996, ENSG00000258999, ENSG00000259019, ENSG00000259059, ENSG00000259060, ENSG00000259066, ENSG00000259080, ENSG00000259136, ENSG00000259167, ENSG00000259171, ENSG00000259215, ENSG00000259251, ENSG00000259269, ENSG00000259275, ENSG00000259316, ENSG00000259424, ENSG00000259461, ENSG00000259467, ENSG00000259490, ENSG00000259522,
ENSG00000259685, ENSG00000259699, ENSG00000259720, ENSG00000259753, ENSG00000259784, ENSG00000259788, ENSG00000259826, ENSG00000259827, ENSG00000259843, ENSG00000259863, ENSG00000260005, ENSG00000260007, ENSG00000260018, ENSG00000260093, ENSG00000260101, ENSG00000260148, ENSG00000260213, ENSG00000260219, ENSG00000260274, ENSG00000260281, ENSG00000260285, ENSG00000260519, ENSG00000260526, ENSG00000260565, ENSG00000260572,
ENSG00000260641, ENSG00000260657, ENSG00000260702, ENSG00000260729, ENSG00000260742, ENSG00000260778, ENSG00000260851, ENSG00000260887, ENSG00000261002, ENSG00000261029, ENSG00000261202, ENSG00000261215, ENSG00000261242, ENSG00000261423, ENSG00000261427, ENSG00000261485, ENSG00000261487, ENSG00000261575, ENSG00000261595, ENSG00000261886, ENSG00000262099, ENSG00000262583, ENSG00000262633, ENSG00000262879, ENSG00000263020,
ENSG00000263045, ENSG00000263293, ENSG00000263729, ENSG00000263934, ENSG00000264057, ENSG00000264187, ENSG00000264300, ENSG00000264488, ENSG00000264538, ENSG00000264575, ENSG00000264589, ENSG00000264630, ENSG00000264668, ENSG00000264920, ENSG00000265126, ENSG00000265257, ENSG00000265316, ENSG00000265342, ENSG00000265415, ENSG00000265690, ENSG00000265916, ENSG00000266149, ENSG00000266155, ENSG00000266304, ENSG00000266501,
ENSG00000266929, ENSG00000266969, ENSG00000267001, ENSG00000267059, ENSG00000267110, ENSG00000267121, ENSG00000267170, ENSG00000267178, ENSG00000267280, ENSG00000267282, ENSG00000267334, ENSG00000267395, ENSG00000267416, ENSG00000267477, ENSG00000267519, ENSG00000267676, ENSG00000267699, ENSG00000267750, ENSG00000267751, ENSG00000267799, ENSG00000267858, ENSG00000268061, ENSG00000268083, ENSG00000268133, ENSG00000268173,
ENSG00000268186, ENSG00000268230, ENSG00000268364, ENSG00000268669, ENSG00000268889, ENSG00000269014, ENSG00000269019, ENSG00000269038, ENSG00000269145, ENSG00000269303, ENSG00000269476, ENSG00000269859, ENSG00000269954, ENSG00000270024, ENSG00000270069, ENSG00000270136, ENSG00000270177, ENSG00000270299, ENSG00000270316, ENSG00000270330, ENSG00000270344, ENSG00000270409, ENSG00000270488, ENSG00000270562, ENSG00000270702,
ENSG00000270775, ENSG00000270859, ENSG00000270866, ENSG00000270993, ENSG00000271192, ENSG00000271198, ENSG00000271200, ENSG00000271278, ENSG00000271335, ENSG00000271350, ENSG00000271500, ENSG00000271544, ENSG00000271576, ENSG00000271680, ENSG00000271711, ENSG00000271784, ENSG00000271853, ENSG00000271855, ENSG00000271888, ENSG00000271938, ENSG00000271949, ENSG00000271980, ENSG00000271991, ENSG00000272002, ENSG00000272057,
ENSG00000272139, ENSG00000272145, ENSG00000272172, ENSG00000272192, ENSG00000272195, ENSG00000272205, ENSG00000272269, ENSG00000272273, ENSG00000272410, ENSG00000272523, ENSG00000272524, ENSG00000272525, ENSG00000272617, ENSG00000272647, ENSG00000272657, ENSG00000272734, ENSG00000272741, ENSG00000272752, ENSG00000272772, ENSG00000272822, ENSG00000272869, ENSG00000272888, ENSG00000272894, ENSG00000272896, ENSG00000272916,
ENSG00000272921, ENSG00000272933, ENSG00000273015, ENSG00000273025, ENSG00000273046, ENSG00000273084, ENSG00000273106, ENSG00000273154, ENSG00000273155, ENSG00000273167, ENSG00000273179, ENSG00000273244, ENSG00000273472, ENSG00000273571, ENSG00000273596, ENSG00000273628, ENSG00000273677, ENSG00000273796, ENSG00000273812, ENSG00000274265, ENSG00000274310, ENSG00000274322, ENSG00000274500, ENSG00000274551, ENSG00000274562,
ENSG00000274605, ENSG00000274760, ENSG00000275157, ENSG00000275387, ENSG00000275406, ENSG00000275559, ENSG00000275646, ENSG00000275674, ENSG00000275948, ENSG00000276087, ENSG00000276089, ENSG00000276302, ENSG00000276388, ENSG00000276494, ENSG00000276578, ENSG00000276609, ENSG00000276722, ENSG00000276859, ENSG00000277142, ENSG00000277427, ENSG00000277524, ENSG00000277527, ENSG00000277757, ENSG00000277764, ENSG00000277830,
ENSG00000277916, ENSG00000278009, ENSG00000278013, ENSG00000278045, ENSG00000278050, ENSG00000278144, ENSG00000278305, ENSG00000278441, ENSG00000278708, ENSG00000278736, ENSG00000278745, ENSG00000278773, ENSG00000278913, ENSG00000278934, ENSG00000278952, ENSG00000278966, ENSG00000278982, ENSG00000278992, ENSG00000279035, ENSG00000279068, ENSG00000279114, ENSG00000279126, ENSG00000279140, ENSG00000279161, ENSG00000279164,
ENSG00000279212, ENSG00000279259, ENSG00000279283, ENSG00000279284, ENSG00000279306, ENSG00000279329, ENSG00000279362, ENSG00000279404, ENSG00000279407, ENSG00000279444, ENSG00000279446, ENSG00000279491, ENSG00000279526, ENSG00000279576, ENSG00000279594, ENSG00000279599, ENSG00000279602, ENSG00000279613, ENSG00000279698, ENSG00000279767, ENSG00000279781, ENSG00000279794, ENSG00000279799, ENSG00000279827, ENSG00000279840,
ENSG00000279879, ENSG00000279901, ENSG00000279964, ENSG00000280033, ENSG00000280037, ENSG00000280040, ENSG00000280046, ENSG00000280129, ENSG00000280132, ENSG00000280161, ENSG00000280186, ENSG00000280194, ENSG00000280233, ENSG00000280277, ENSG00000280331, ENSG00000280360, ENSG00000280426, ENSG00000280440, ENSG00000280530, ENSG00000280571, ENSG00000280607, ENSG00000280717, ENSG00000280987, ENSG00000281010, ENSG00000281205,
ENSG00000281311, ENSG00000281325, ENSG00000281348, ENSG00000281501, ENSG00000281656, ENSG00000282278, ENSG00000282527, ENSG00000282718, ENSG00000282827, ENSG00000282995, ENSG00000283143, ENSG00000283156, ENSG00000283189, ENSG00000283208, ENSG00000283321, ENSG00000283367, ENSG00000283515, ENSG00000283619, ENSG00000283635, ENTPD1-AS1, ENTPD3-AS1, ENTPD4, ENTPD5, ENTPD6, ENTPD8,
ENTR1, ENTREP3, EOGT, EP300, EP300-AS1, EP400, EPAS1, EPB41L1, EPB41L2, EPB41L4A, EPC1-AS1, EPC2, EPCIP-AS1, EPHA4, EPHB2, EPHX1, EPM2A, EPN1, EPRS1, EPS15L1, EPS8, EPS8L1, EPS8L2, EPS8L3, ERBB2,
ERBB3, ERBIN, ERC1, ERCC1, ERCC3, ERCC4, ERCC6, ERCC8, ERGIC1, ERI1, ERI2, ERICH1, ERICH6, ERICH6-AS1, ERMAP, ERMN, ERO1A, ERO1B, ERVK3-1, ESF1, ESRP2, ESRRB, ESS2, ESYT1, ESYT2,
ETFB, ETFBKMT, ETFDH, ETFRF1, ETHE1, ETNK1-DT, ETNK2, ETS1, ETS2, ETV3, ETV5, ETV6, EVA1A, EVA1C, EVC2, EVI5, EVI5L, EVL, EXD2, EXD3, EXO1, EXOC1, EXOC3, EXOC3L1, EXOC4,
EXOC5, EXOC6B, EXOC7, EXOSC1, EXOSC10, EXOSC3, EXOSC4, EXOSC7, EXOSC8, EXT2, EXTL1, EXTL2, EXTL3, EXTL3-AS1, EYA2, EYA4, EZH1, EZH2, F3, FA2H, FAABTP, FAAH, FAAP20, FABP5P3, FADS1,
FADS2, FADS3, FAF1, FAHD2A, FAIM, FAIM2, FALEC, FAM107B, FAM110A, FAM111A, FAM111A-DT, FAM111B, FAM114A1, FAM114A2, FAM117A, FAM117B, FAM120A, FAM120AOS, FAM124A, FAM131A, FAM131C, FAM133GP, FAM13A, FAM149B1, FAM151B-DT,
FAM161A, FAM162A, FAM167A, FAM168A, FAM169A, FAM171B, FAM174A-DT, FAM174B, FAM180A, FAM181A, FAM181A-AS1, FAM184A, FAM184B, FAM185A, FAM187A, FAM193A, FAM20C, FAM217B, FAM219A, FAM221A, FAM221B, FAM222A, FAM222B, FAM227A, FAM227B,
FAM228B, FAM229B, FAM3C, FAM43A, FAM47E, FAM53B, FAM76A, FAM76B, FAM81A, FAM86B3P, FAM86EP, FAM86JP, FAM86KP, FAM91A1, FAM9B, FANCG, FANCM, FANK1, FANK1-AS1, FAR2-AS1, FARP1, FARP2, FASN, FASTK, FASTKD2,
FASTKD4, FASTKD5, FAT1, FAT3, FAUP4, FAXC, FBF1, FBL, FBLN7, FBN1, FBN1-DT, FBN3, FBRS, FBXL12, FBXL13, FBXL14, FBXL18, FBXL2, FBXL20, FBXL3, FBXL4, FBXL5, FBXL6, FBXL7, FBXL8,
FBXL9P, FBXO10, FBXO2, FBXO21, FBXO24, FBXO27, FBXO31, FBXO33, FBXO34, FBXO34-AS1, FBXO36, FBXO38, FBXO4, FBXO45, FBXO46, FBXO47, FBXO48, FBXO5, FBXO6, FBXO9, FBXW11, FBXW2, FBXW5, FBXW7, FBXW9,
FCF1, FCGR2A, FCHO1, FCHSD1, FCRL5, FCRLA, FCSK, FDFT1, FDPS, FDPSP4, FDXR, FEM1A, FEM1B, FERMT2, FERRY3, FEZ2, FFAR4, FGD3, FGD4, FGD5-AS1, FGD6, FGF5, FGF9, FGFR4, FGFRL1,
FGGY, FH, FHDC1, FHIP1A, FHIP2A, FHIP2B, FHL1, FHL1P1, FHL2, FHOD3, FIBP, FICD, FIGNL1, FIP1L1, FIRRE, FIS1, FITM2, FIZ1, FKBP10, FKBP11, FKBP15, FKBP1A, FKBP4, FKBP7, FKBP9,
FKRP, FLCN, FLG-AS1, FLI1, FLII, FLJ30679, FLJ33534, FLJ40288, FLNB, FLNC, FLNC-AS1, FLOT1, FLOT2, FLVCR1, FLVCR1-DT, FLVCR2, FLYWCH1, FLYWCH2, FMC1, FMC1-LUC7L2, FMN1, FMN2, FMNL1, FMNL3, FMO1,
FMO4, FN1, FNBP1L, FNBP4, FNDC3A, FNIP2, FNTA, FNTB, FO704657.1, FOCAD-AS1, FOLR1, FOS, FOSB, FOSL1, FOSL2, FOXA1, FOXA3, FOXC2, FOXI3, FOXK1, FOXK2, FOXM1, FOXN3, FOXP1, FOXP4,
FOXP4-AS1, FOXRED1, FOXRED2, FPGS, FPGT, FPGT-TNNI3K, FPR1, FRG1, FRG1-DT, FRG1BP, FRG1HP, FRMD5, FRMD6, FRMD6-AS1, FRMD8, FRS2, FRS3, FRY, FRYL, FSD1L, FSTL1, FSTL3, FTCDNL1, FTH1, FTSJ1,
FTSJ3, FTX, FUBP1, FUBP3, FUNDC1, FUZ, FXN, FXR2, FXYD5, FYN, FYTTD1, FZD2, FZD3, FZD4, FZD4-DT, FZD6, FZD7, FZD8, FZD9, FZR1, G0S2, G2E3, G3BP1, G3BP2, G6PC3,
GAA, GABARAPL2, GABBR1, GABRE, GACAT1, GAD1, GADD45B, GAK, GAL3ST1, GALK1, GALK2, GALNT1, GALNT14, GALNT18, GALNT4, GALNT6, GALNT8, GALT, GAN, GANC, GAPDH, GAPDHP58, GAPLINC, GAR1, GAR1-DT,
GAREM1, GARIN2, GARIN5A, GARS1, GART, GAS2L1, GAS2L3, GAS5, GASK1A, GATA2, GATA3, GATA3-AS1, GATA5, GATAD2A, GATAD2B, GATB, GATC, GATD1, GATD1-DT, GATM, GAU1, GBA1, GBA2, GBE1, GCA,
GCAT, GCC2-AS1, GCFC2, GCGR, GCH1, GCLC, GCN1, GCNT1, GCOM1, GDA, GDAP1, GDAP2, GDE1, GDF11, GDF15, GDF5, GDF9, GDNF, GEM, GEMIN2, GEMIN5, GEMIN7, GET1, GET3, GET4,
GFAP, GFER, GFI1, GFI1B, GFM1, GFOD2, GFPT1, GGA1, GGA2, GGA3, GGCX, GGH, GGPS1, GGT1, GHR, GID4, GIN1, GINM1, GINS1, GINS2, GINS4, GIPC1, GIPC2, GIPR, GIT1,
GIT2, GJC1, GKAP1, GLB1, GLB1L, GLE1, GLG1, GLI1, GLI2, GLI3, GLI4, GLIPR1, GLIPR1L1, GLIPR1L2, GLIS1, GLIS2, GLIS3, GLMN, GLOD4, GLRB, GLRX5, GLT8D1, GLT8D2, GLTP, GLUD1,
GLYCTK, GLYR1, GM2A, GMFB, GMNC, GMPPA, GNA12, GNA13, GNA14-AS1, GNA15-DT, GNAI1, GNAI2, GNAO1, GNAO1-DT, GNAQ, GNAS, GNAS-AS1, GNAT1, GNB2, GNB4, GNE, GNG12-AS1, GNG2, GNG3, GNG4,
GNG5, GNL1, GNL3, GNMT, GNPDA1, GNPNAT1, GNPTAB, GNPTG, GNRHR, GNRHR2, GOLGA1, GOLGA2, GOLIM4, GOLPH3L, GOLT1A, GON4L, GORAB, GORAB-AS1, GORASP2, GOSR2, GOT2, GPA33, GPALPP1, GPAM, GPANK1,
GPAT3, GPAT4, GPATCH4, GPATCH8, GPBP1, GPBP1L1, GPC2, GPCPD1, GPD1L, GPD2, GPHN, GPHRA, GPI, GPN2, GPN3, GPR107, GPR108, GPR137, GPR146, GPR152, GPR161, GPR162, GPR17, GPR176, GPR180,
GPR19, GPR199P, GPRC5A, GPRC5B, GPRC5D-AS1, GPRIN3, GPS1, GPSM2, GPSM3, GPT2, GPX4, GRAMD1A, GRAMD1C, GRAMD2A, GRB2, GREB1L, GREB1L-DT, GRHL1, GRHL3, GRHPR, GRIA2, GRIA4, GRID2IP, GRIK1-AS3, GRIN1,
GRIN3B, GRIP2, GRK2, GRK3, GRK3-AS1, GRK4, GRK6, GRM4, GRN, GRPEL1, GRSF1, GRWD1, GSAP, GSE1, GSEC, GSG1, GSK3B, GSK3B-DT, GSKIP, GSN, GSR, GSS, GSTK1, GSTM2, GSTM4,
GSTM5, GSTO1, GSTP1, GSTZ1, GTF2A1, GTF2A1-AS1, GTF2B, GTF2E2, GTF2F2, GTF2H1, GTF2H3, GTF2H4, GTF2I, GTF2I-AS1, GTF2IP12, GTF3AP2, GTF3C1, GTF3C6, GTPBP1, GTPBP2, GTPBP3, GTPBP4, GTSF1, GUCY1A1, GULP1,
GUSB, GUSBP11, GUSBP2, GVQW3, GXYLT1, GXYLT2, GYS1, H1-3, H1-4, H2AC11, H2AC12, H2AC13, H2AC20, H2AX, H2AZ1, H2AZ2, H2AZ2-DT, H2BC11, H2BC12, H2BC21, H2BC26, H2BC5, H2BC9, H3-3B, H3P34,
H4C11, H4C16, H4C2, H4C3, H4C8, H6PD, HACD1, HACD2, HACL1, HADHA, HADHB, HAGLR, HAND2, HAND2-AS1, HAPLN2, HARBI1, HAS2, HAUS4, HAUS5, HAUS5-DT, HAX1, HBE1, HBEGF, HBG2, HBP1,
HCG15, HCG20, HCN3, HDAC1, HDAC11, HDAC2, HDAC5, HDAC7, HDAC8, HDAC9, HDDC3, HDHD2, HDHD3, HDHD5, HDHD5-AS1, HDIP1, HDLBP, HEATR5A, HEATR5A-DT, HEATR5B, HECTD1, HECTD2, HECTD4, HECW1, HECW2,
HEG1, HELLS, HELQ, HELZ, HELZ2, HEMK1, HEMK2, HENMT1, HERC3, HERC5, HERC6, HERPUD1, HESX1, HEXA, HEXA-AS1, HEXD, HEXIM1, HEXIM2, HEY1, HFM1, HGFAC, HGS, HGSNAT, HHAT, HIBADH,
HIBCH, HIF1A, HIF1A-AS3, HIF1AN, HIGD1A, HIGD1B, HIGD2B, HIKESHI, HINT2, HIPK1, HIPK1-AS1, HIPK3, HIPK4, HIRA, HJV, HK2, HK2-DT, HLA-A, HLA-DMA, HLA-E, HLA-F, HLA-H, HLA-J, HLA-L, HLCS,
HLCS-AS1, HLF, HM13, HM13-AS1, HMCES, HMG20A, HMG20B, HMGA2, HMGB1, HMGB2, HMGCL, HMGCR, HMGCS1, HMGN1P19, HMGN2, HMGN4, HMMR, HMOX2, HNF4A-AS1, HNRNPA2B1, HNRNPA3, HNRNPAB, HNRNPC, HNRNPDL, HNRNPF,
HNRNPH1, HNRNPK, HNRNPL, HNRNPM, HNRNPU, HNRNPUL1, HOMER1, HOMER2, HOMER3, HOOK2, HOXA-AS3, HOXA1, HOXA10, HOXA13, HOXA4, HOXA5, HOXA7, HOXA9, HOXB-AS1, HOXB-AS3, HOXB2, HOXB3, HOXB5, HOXB6, HOXB7,
HOXC-AS1, HOXC10, HOXC4, HOXC8, HOXD3, HOXD8, HOXD9, HP1BP3, HPCAL1, HPGD, HPS1, HPS3, HPS4, HPS5, HPS6, HPSE, HRAS, HRH1, HRK, HROB, HS1BP3, HS2ST1, HS3ST3B1, HS6ST1, hsa-mir-423,
HSBP1, HSD11B1-AS1, HSD17B1-AS1, HSD17B12, HSD17B14, HSD17B2, HSD17B4, HSD52, HSDL1, HSF1, HSF2, HSP90AA1, HSP90AB1, HSP90B1, HSPA1A, HSPA1B, HSPA1L, HSPA2-AS1, HSPA6, HSPA8, HSPA9, HSPB6, HSPD1, HSPE1, HSPE1-MOB4,
HSPG2, HSPH1, HTATIP2, HTATSF1, HTD2, HTR7, HTT-AS, HYAL2, HYDIN, HYI, HYI-AS1, HYKK, HYLS1, IAH1, IARS2, IBA57, IBA57-DT, ICA1L, ICAM3, ICE1, ICMT, ICMT-DT, ID1, ID2, ID2-AS1,
ID4, IDH1, IDH1-AS1, IDH3A, IDI1, IDNK, IDUA, IER2, IER3, IFFO2, IFI16, IFI27L2, IFITM10, IFNAR1, IFNAR2, IFNGR2, IFNLR1, IFRD1, IFRD2, IFT140, IFT20, IFT25, IFT74, IFT74-AS1, IFT80
